Organism: Dictyostelium discoideum
Source: Gene Ontology annotations
Aspect: molecular function
Evidence codes: IBA biological aspect of ancestor; IDA direct assay; IEA electronic annotation; IPI physical interaction

Genes annotated directly (7):
- DDB_G0276805 (hypothetical protein): enables, IEA
- DDB_G0287165 (AAA ATPase domain-containing protein): enables, IDA PMID:35298348
- dhcA (cytoplasmic dynein heavy chain): enables, IDA PMID:17761194; IPI with tubA PMID:8816999
- mtaA (XMAP215 family protein): enables, IEA
- pfkA (hypothetical protein): enables, IPI with UniProtKB:P81948 PMID:10026266
- tbcA: enables, IBA
- tbcC: enables, IEA

Further genes annotated to more specific terms (46):
kif1, nudE, DDB_G0292878, kif8, kif3, kif6, DDB_G0280249, mgp1, hook, tbcE, DDB_G0271676, kif11, DDB_G0271812, kif10, spc97, DDB_G0293302, DDB_G0279745, bloc1s2, dlpC, myoI, kif9, DDB_G0275861, eb1, myoC, kif5,
kif12, DDB_G0284219, DDB_G0293308, kif7, kif4, dymB, DDB_G0289701, tbcD, DDB_G0278793, DDB_G0274695, tbcB, dlpA, DDB_G0286713, kif2, DDB_G0289033, dlpB, DDB_G0277799, lis1, dymA, spc98, kif13

GO term: tubulin binding
Binding to monomeric or multimeric forms of tubulin, including microtubules.
Identifier: GO:0015631
Parent terms: is a cytoskeletal protein binding
Child terms with annotated genes: microtubule binding (45); alpha-tubulin binding (4); gamma-tubulin binding (3); beta-tubulin binding (2)
